Organism: Mus musculus
Source: Enrichr library MGI Mammalian Phenotype Level 4 2024
Set type: genes associated with a phenotype
Resource: http://www.informatics.jax.org/

Genes (15):
- Alx4 (aristaless-like homeobox 4)
- Amt (aminomethyltransferase)
- Arfgef2 (ARF guanine nucleotide exchange factor 2)
- Calu (calumenin)
- Cdkn1c (cyclin dependent kinase inhibitor 1C)
- Grhl2 (grainyhead like transcription factor 2)
- Hoxb4 (homeobox B4)
- Ifng (interferon gamma)
- Ift122 (intraflagellar transport 122)
- Irx1 (Iroquois homeobox 1)
- Mbd4 (methyl-CpG binding domain protein 4)
- Pls3 (plastin 3 (T-isoform))
- Slc12a5 (solute carrier family 12, member 5)
- Tcf15 (transcription factor 15)
- TP63

Gene list: Abnormal Abdominal Wall Morphology MP:0003257
